# Primary Systemic Amyloidosis

Organism: Homo sapiens
Source: Enrichr library DisGeNET
Set type: genes associated with a disease
Resource: https://www.disgenet.org

Genes (15):
B2M FGA TRIM21 APCS TTR APOA4 TNF CALR GSN PRNP APOA1 LYZ NUP214 SLC3A2 MEFV
